Organism: Sus scrofa
Source: Gene Ontology annotations
Aspect: molecular function
Evidence codes: IBA biological aspect of ancestor; IEA electronic annotation; ISS sequence or structural similarity

Genes annotated directly (2):
- CTBP2 (C-terminal binding protein 2): enables, IBA
- MEF2A (myocyte enhancer factor 2A): enables, ISS

Genes annotated directly: enables, IEA (100):
- NKX3-1 (NK3 homeobox 1)
- MED1 (mediator complex subunit 1)
- HDAC1 (histone deacetylase 1)
- SOST (sclerostin)
- MDFIC (MyoD family inhibitor domain containing)
- HDAC4 (histone deacetylase 4)
- DDX20 (DEAD-box helicase 20)
- ZNF653 (zinc finger protein 653)
- TFDP1
- SKI (SKI proto-oncogene)
- TCF3
- INTS13 (integrator complex subunit 13)
- MAVS (mitochondrial antiviral signaling protein)
- CREBBP (CREB binding protein)
- EP300 (E1A binding protein p300)
- CTNNB1 (catenin beta 1)
- SRI (sorcin)
- LDB1 (LIM domain binding 1)
- SRF (serum response factor)
- PSMC5 (proteasome 26S subunit, ATPase 5)
- TWIST1
- ZBTB49 (zinc finger and BTB domain containing 49)
- HMGB2 (high mobility group box 2)
- GRHL1
- GATA6 (GATA binding protein 6)
- TRIM6 (tripartite motif containing 6)
- PIAS1 (protein inhibitor of activated STAT 1)
- RELA (RELA proto-oncogene, NF-kB subunit)
- HDAC5 (histone deacetylase 5)
- GTF2B
- CRY1 (cryptochrome circadian regulator 1)
- E2F1
- TLE1 (TLE family member 1, transcriptional corepressor)
- CXXC5 (CXXC finger protein 5)
- TAF12 (TATA-box binding protein associated factor 12)
- TAF7 (TATA-box binding protein associated factor 7)
- HDAC9 (histone deacetylase 9)
- CEBPA (CCAAT enhancer binding protein alpha)
- CHCHD2 (coiled-coil-helix-coiled-coil-helix domain containing 2)
- ZNF516 (zinc finger protein 516)
- YAP1 (Yes1 associated transcriptional regulator)
- TAF9 (TATA-box binding protein associated factor 9)
- NFIA (nuclear factor I A)
- NPM1 (nucleophosmin 1)
- ASCL5
- HHEX (hematopoietically expressed homeobox)
- ATOH8
- A0A8W4FHE4
- CCNT1 (cyclin T1)
- NLK (nemo like kinase)
- KDSR (3-ketodihydrosphingosine reductase)
- YWHAZ (tyrosine 3-monooxygenase/tryptophan 5-monooxygenase activation protein zeta)
- SMAD2 (SMAD family member 2)
- PURB (purine rich element binding protein B)
- CEBPG (CCAAT enhancer binding protein gamma)
- TP73 (tumor protein p73)
- TCF12
- SATB1 (SATB homeobox 1)
- NFYB
- MAPK3 (mitogen-activated protein kinase 3)
- GMNN (geminin DNA replication inhibitor)
- METTL23 (methyltransferase like 23)
- DGKQ (diacylglycerol kinase theta)
- BCL3 (BCL3 transcription coactivator)
- KAT2B (lysine acetyltransferase 2B)
- PBX2 (PBX homeobox 2)
- FOXH1 (forkhead box H1)
- STAT5A (signal transducer and activator of transcription 5A)
- ZBTB17 (zinc finger and BTB domain containing 17)
- PBXIP1 (PBX homeobox interacting protein 1)
- HDAC2 (histone deacetylase 2)
- POU5F1 (POU class 5 homeobox 1)
- SIRT2 (sirtuin 2)
- MYC
- LYAR (Ly1 antibody reactive)
- HOXA7 (homeobox A7)
- PBX1 (PBX homeobox 1)
- MYOCD (myocardin)
- CGGBP1 (CGG triplet repeat binding protein 1)
- RB1 (RB transcriptional corepressor 1)
- KAT2A (lysine acetyltransferase 2A)
- PER1 (period circadian regulator 1)
- CENPF (centromere protein F)
- HDAC11 (histone deacetylase 11)
- MLXIPL (MLX interacting protein like)
- KAT5 (lysine acetyltransferase 5)
- NEK6 (NIMA related kinase 6)
- CHD4 (chromodomain helicase DNA binding protein 4)
- KDM1A (lysine demethylase 1A)
- SMARCD3 (SWI/SNF related, matrix associated, actin dependent regulator of chromatin, subfamily d, member 3)
- HOXC13 (homeobox C13)
- SOX8
- HCFC1 (host cell factor C1)
- PRDM5 (PR/SET domain 5)
- PRDM16 (PR/SET domain 16)
- ZBTB7A (zinc finger and BTB domain containing 7A)
- FOXO4 (forkhead box O4)
- FOXC1 (forkhead box C1)
- PURA (purine rich element binding protein A)
- DHX33 (DEAH-box helicase 33)

Further genes annotated to more specific terms (214):
NR1H4, TCF23, CNOT1, LHX3, ETS2, NFKBIA, PITX2, SIN3A, NFE2L2, TRIB2, UHRF2, SETD3, ARNT, RXRA, DMAP1, RARG, NR0B2, MED16, LEF1, NEUROD1, MTA1, ASCL1, CFP, CREB1, BHLHE41,
NRIP1, NKX2-5, DHX9, TRIM68, ID2, CDKN2D, PSMD10, CTDP1, DTX3L, HIF1A, HEY2, PPARA, WIPI1, GTF2A1, ASCL2, TAF11, DACT1, NCOA3, GSC, HCLS1, PADI2, GTF2I, ANXA4, MED4, WWP2,
SETD1A, TACC1, BBS7, TBK1, SRARP, CRTC2, BBS1, BCAS3, TCF21, ZFPM2, KLF5, DNAAF4, RARB, LMO2, USF2, NR0B1, HSPB1, DNAJA1, LCOR, MAP3K10, NCOA1, NCAPG2, DUSP26, MED12, TRIB1,
MYOD1, MKKS, PRMT2, ATF2, GATA3, PAGR1, DNMT3A, ETS1, TP53BP1, ZNF366, HEY1, PIAS2, ID3, BBS2, HIPK2, ANKRD42, BBS5, RBBP8, SMARCE1, TOB2, TCF7L2, HNF4A, TBX5, PPARGC1B, KDM3A,
LRIF1, TBX6, RBX1, JUN, NR4A1, ARID5A, HAND1, CRTC1, CPNE1, AKAP8, HES1, RNF14, TEAD3, TBX20, BBS10, PARP1, DCAF13, CRKL, DLL1, MAD2L2, VDR, PRKDC, FOXP3, PRRX1, TMF1,
KDM5D, TAL1, ANKRD1, DDX54, HAND2, TCF15, GTF2H1, PDCD11, SNW1, PROX1, AHR, PSMA6, TAF10, HDAC3, HES6, EGR2, KDM4C, CRY2, MED13, PARP9, NOL4L, SMAD4, TAF4, NCOA7, POU4F1,
SOX17, MMS19, F1RTW1, HMGA2, GATA1, TRIP4, RAD23B, NCOR1, SMARCB1, CD34, TRIM24, SETD6, ISL1, THRAP3, DAXX, MTA2, MIXL1, SMARCA4, CDKN2A, EPAS1, MED30, GBX2, NHLH2, NR1I2, FBP1,
ARID1A, ATF4, RNF25, ACTB, MTDH, CRTC3, JUP, KEAP1, DCAF1, PTPRT, COMMD8, RNF6, BRD8, MLX, ESR1, MED17, LATS1, BHLHE40, ZFPM1, NR4A2, HIF1AN, ZBTB8A, YWHAH, NSD1, HIRA,
POU1F1, STK4, NKX2-1, CALR, GATA4, ANKRD2, PRAME, TADA3, AIP, PPARGC1A, STING1, SIK1, TAF4B, NCOA2

GO term: DNA-binding transcription factor binding
Binding to a DNA-binding transcription factor, a protein that interacts with a specific DNA sequence (sometimes referred to as a motif) within the regulatory region of a gene to modulate transcription.
Identifier: GO:0140297
Parent terms: is a transcription factor binding
Child terms with annotated genes: cAMP response element binding protein binding (6); bHLH transcription factor binding (21); RNA polymerase II-specific DNA-binding transcription factor binding (232)
